GO term: histone H3K79 trimethyltransferase activity
Species: Gallus gallus
Database: Gene Ontology annotations
Description: Catalysis of the reaction: L-lysyl79-[histone H3] + 3 S-adenosyl-L-methionine = 3 H+ + N6,N6,N6-trimethyl-L-lysyl79-[histone H3] + 3 S-adenosyl-L-homocysteine. This reaction is the successive addition of up to three methyl group to the lysine residue at position 79 of the histone H3 protein, producing H3K79me3.
Identifier: GO:0140956
Synonyms: histone H3K79 trimethylase activity; histone lysine N-trimethyltransferase activity (H3-K79 specific); histone trimethylase activity (H3-K79 specific); histone trimethyltransferase activity (H3-K79 specific); histone-H3K79 trimethyltransferase activity
Parent terms: is a histone H3K79 methyltransferase activity
Aspect: molecular function
Evidence codes: IEA electronic annotation

Genes annotated directly (1):
- DOT1L (DOT1 like histone lysine methyltransferase): enables, IEA
